Disease: arthrogryposis multiplex congenita
Species: Xenopus laevis
Database: Alliance of Genome Resources disease annotations
Description: A nervous system disease that is characterized by development of multiple joint contractures affecting two or more areas of the body prior to birth.
Identifier: DOID:0080954
Synonyms: amyoplasia congenita; arthrogryposes; Arthrogryposis; arthrogryposis multiplex congenita (AMC); Congenital Arthromyodysplasia; congenital arthromyodysplasias
Parent terms: is a autosomal recessive disease; is a muscular disease; is a physical disorder; is a arthropathy; is a Musculoskeletal Abnormalities
Child terms with annotated genes: distal arthrogryposis (25); ARC syndrome (2); lethal congenital contracture syndrome (19); hereditary neuropathy with liability to pressure palsies (2); arthrogryposis multiplex congenita-6 (2); Ehlers-Danlos syndrome musculocontractural type 2 (2); cerebrooculofacioskeletal syndrome 2 (1); cerebrooculofacioskeletal syndrome 4 (1); arthrogryposis multiplex congenita-1 (2); arthrogryposis multiplex congenita-3 (2); arthrogryposis multiplex congenita-4 (2); arthrogryposis multiplex congenita-5 (2); neurogenic-type arthrogryposis multiplex congenita-2 (2); fetal akinesia deformation sequence syndrome (8)
Evidence codes: IEA electronic annotation

Associated genes (16):
- chrna1.2.L (cholinergic receptor, nicotinic, alpha 1 (muscle), gene 2 L homeolog): implicated via orthology, IEA based on CHRNA1 (Hsa)
- chrna1.L (cholinergic receptor, nicotinic alpha 1 L homeolog): implicated via orthology, IEA based on CHRNA1 (Hsa)
- chrnd.L (cholinergic receptor, nicotinic delta L homeolog): implicated via orthology, IEA based on CHRND (Hsa)
- chrng.L (cholinergic receptor, nicotinic gamma L homeolog): implicated via orthology, IEA based on CHRNG (Hsa)
- gle1.L (GLE1, RNA export mediator L homeolog): implicated via orthology, IEA based on GLE1 (Hsa)
- kidins220.L (kinase D-interacting substrate 220kDa L homeolog): implicated via orthology, IEA based on KIDINS220 (Hsa)
- kidins220.S (kinase D-interacting substrate 220kDa S homeolog): implicated via orthology, IEA based on KIDINS220 (Hsa)
- myh8.L (myosin, heavy chain 8, skeletal muscle, perinatal L homeolog): implicated via orthology, IEA based on MYH8 (Hsa)
- nek9.L (NIMA-related kinase 9 L homeolog): implicated via orthology, IEA based on NEK9 (Hsa)
- syne1.L (spectrin repeat containing, nuclear envelope 1 L homeolog): implicated via orthology, IEA based on SYNE1 (Hsa)
- syne1.S (spectrin repeat containing, nuclear envelope 1 S homeolog): implicated via orthology, IEA based on SYNE1 (Hsa)
- thoc2.L (THO complex 2 L homeolog): implicated via orthology, IEA based on THOC2 (Hsa)
- thoc2.S (THO complex 2 S homeolog): implicated via orthology, IEA based on THOC2 (Hsa)
- tnni2.L (troponin I2, fast skeletal type L homeolog): implicated via orthology, IEA based on TNNI2 (Hsa)
- tnni2.S (troponin I2, fast skeletal type S homeolog): implicated via orthology, IEA based on TNNI2 (Hsa)
- vps33b.L (vacuolar protein sorting 33 homolog B L homeolog): implicated via orthology, IEA based on VPS33B (Hsa)

Further genes annotated to more specific terms (62):
- lgi4.S (leucine-rich repeat LGI family member 4 S homeolog)
- adgrg6.S (adhesion G protein-coupled receptor G6 S homeolog)
- gldn.L (gliomedin L homeolog)
- musk.S (muscle associated receptor tyrosine kinase S homeolog)
- adcy6.S (adenylate cyclase 6 S homeolog)
- erbb3.L (erb-b2 receptor tyrosine kinase 3 L homeolog)
- vipas39.L (VPS33B interacting protein, apical-basolateral polarity regulator, spe-39 homolog L homeolog)
- pip5k1c.L (phosphatidylinositol-4-phosphate 5-kinase, type I, gamma L homeolog)
- mybpc1.S (myosin binding protein C1 S homeolog)
- met.S (MET proto-oncogene, receptor tyrosine kinase S homeolog)
- tpm2.S (tropomyosin 2 S homeolog)
- mybpc1.L (myosin binding protein C1 L homeolog)
- met.L (MET proto-oncogene, receptor tyrosine kinase L homeolog)
- ecel1.L (endothelin converting enzyme-like 1 L homeolog)
- rapsn.S (receptor associated protein of the synapse S homeolog)
- dok7.S (docking protein 7 S homeolog)
- nup88.S (nucleoporin 88kDa S homeolog)
- ecel1.S (endothelin converting enzyme-like 1 S homeolog)
- myh3.L (myosin, heavy chain 3, skeletal muscle, embryonic L homeolog)
- dse.L (dermatan sulfate epimerase L homeolog)
- nup88.L (nucleoporin 88kDa L homeolog)
- adamts15.L (ADAM metallopeptidase with thrombospondin type 1 motif 15 L homeolog)
- neb.L (nebulin L homeolog)
- myl11.L (myosin light chain 11 L homeolog)
- cyfip1.S (cytoplasmic FMR1 interacting protein 1 S homeolog)
- gldn.S (gliomedin S homeolog)
- piezo2.S (piezo-type mechanosensitive ion channel component 2 S homeolog)
- dst.S (dystonin S homeolog)
- tnnt3.L (troponin T3, fast skeletal type L homeolog)
- ercc1.L (excision repair cross-complementation group 1 L homeolog)
- musk.L (muscle associated receptor tyrosine kinase L homeolog)
- lgi4.L (leucine-rich repeat LGI family member 4 L homeolog)
- fbn2.L (fibrillin 2 (congenital contractural arachnodactyly) L homeolog)
- scyl2.L (SCY1 like pseudokinase 2 L homeolog)
- tnnt3.S (troponin T3, fast skeletal type S homeolog)
- dok7.L (docking protein 7 L homeolog)
- ergic1.S (endoplasmic reticulum-golgi intermediate compartment 1 S homeolog)
- tpm2.L (tropomyosin 2 L homeolog)
- erbb3.S (erb-b2 receptor tyrosine kinase 3 S homeolog)
- pmp22.L (peripheral myelin protein 22 L homeolog)
- ercc2.L (excision repair cross-complementation group 2 L homeolog)
- adcy6.L (adenylate cyclase 6 L homeolog)
- tor1a.S (torsin family 1, member A (torsin A) S homeolog)
- adamts15.S (ADAM metallopeptidase with thrombospondin type 1 motif 15 S homeolog)
- dse.S (dermatan sulfate epimerase S homeolog)
- adgrg6.L (adhesion G protein-coupled receptor G6 L homeolog)
- neb.S (nebulin S homeolog)
- myl11.S (myosin light chain 11 S homeolog)
- dnm2.S (dynamin 2 S homeolog)
- piezo2.L (piezo-type mechanosensitive ion channel component 2 L homeolog)
- dst.L (dystonin L homeolog)
- cyfip1.L (cytoplasmic FMR1 interacting protein 1 L homeolog)
- pmp22.S (peripheral myelin protein 22 S homeolog)
- pip5k1c.S (phosphatidylinositol-4-phosphate 5-kinase, type I, gamma S homeolog)
- tor1a.L (torsin family 1, member A (torsin A) L homeolog)
- dnm2.L (dynamin 2 L homeolog)
- scyl2.S (SCY1 like pseudokinase 2 S homeolog)
- myh3.S (myosin, heavy chain 3, skeletal muscle, embryonic S homeolog)
- rapsn.L (receptor associated protein of the synapse L homeolog)
- ergic1.L (endoplasmic reticulum-golgi intermediate compartment 1 L homeolog)
- fbn2.S (fibrillin 2 (congenital contractural arachnodactyly) S homeolog)
- cntnap1.L (contactin associated protein 1 L homeolog)
